# PMC10502012__F5

Organism: Homo sapiens
Source: Harmonizome dataset PFOCR Pathway Figure Associations 2024
Set type: pathway
Association: protein-pathway associations extracted from figures in published literature
Measurement: association by literature curation

Proposed mechanism for PHT1 mode of action (Pathway Figure Optical Character Recognition, )

Genes (8):
IRF5 MYD88 NOD1 NOD2 TASL TLR7 TLR8 TLR9

Study: PMC10502012
Link: https://pfocr.wikipathways.org/figures/PMC10502012__F5.html
